Gene list: signal transducer activity
Species: Homo sapiens
Database: Harmonizome dataset GO Molecular Function Annotations 2015
Description: Conveys a signal across a cell to trigger a change in cell function or state. A signal is a physical entity or change in state that is used to transfer information in order to trigger a response. (Gene Ontology, GO_0004871)
Link: http://amigo.geneontology.org/amigo/term/GO:0004871
Set type: molecular function

Genes (1589):
P2RY2, HTR2C, CSF3R, RGS14, TMEM101, KLRD1, C18orf32, PAK5, CD36, OR4F17, FRZB, OR51L1, ZDHHC17, TLR7, ADGRG6, PTPRF, CNR2, GNAI3, PIP4K2B, OR4C3, TRIM63, ROBO1, OR10K2, FLRT3, OR5K1,
OR10A6, MR1, LAG3, KCNH8, OR8B2, OR8K5, OMP, DAXX, OR2W5, OR10G3, CLDN4, OR2G3, GNG12, OR6C2, ADORA3, OR8B12, PLCG1, TYRO3, NPFFR1, OR6M1, MAP2K3, TEK, OR10H3, CR1, CD8B,
TIE1, GRM4, LILRB1, GRIK2, OR2T2, BRAF, PLCE1, NR1H2, ROR1, TRAF5, MUL1, PLCH1, OR1E2, OR8B4, CXXC5, SECTM1, KRT17, SSTR1, STK25, NRK, TIAM2, GRIA3, PTAFR, HTR3B, OR5L1,
TNFRSF8, B9D1, SHC3, OR10C1, ADRA1A, OR2F1, CNTFR, ADCYAP1R1, SMAD4, GABRB3, FLT4, GPR160, NTSR1, BST2, PDGFRB, MAPK3, GFRA3, NR2F2, STAT5A, GNAI2, TAAR6, AXL, NR2F6, NKX3-1, EDAR,
OR2A25, OR4M1, MAP3K21, OR4Q3, GPR87, NMUR1, OR5AU1, SDC4, EPAS1, GPR32, GPR19, OR6B1, CD27, IFNGR2, PTPRS, THRA, P2RY11, SLC20A1, CELSR3, CRHR2, NDFIP2, GMFB, OR5B21, OR9K2, GABRB2,
SUCNR1, OR2T6, CLEC4M, CMKLR1, MC3R, TFG, OR1L3, OR10X1, MAP4K5, GRIN3A, IFITM1, OR6C76, SEMA5A, OR5M3, APOL3, INSR, OR52A1, TUB, ZP3, OPRD1, RXFP4, OR52W1, MCHR2, OR4K15, HRH3,
PPM1A, STK10, OR4S2, ITPR3, CBL, ADCYAP1, LPAR6, ADORA2B, OR8U1, PROKR1, GPRC6A, GRM1, MAP4K3, CD3G, UTS2R, EPHB2, ZDHHC13, LGR6, GFRA4, OR6K2, BAG1, GRIK3, ARF1, PLCL2, MAPK14,
IL1R1, VDR, OR9G4, OR4L1, PAQR8, NTRK3, HNF4A, OR2M7, CD14, IFNLR1, OR4N5, OR51B6, ENG, XCR1, LYVE1, PDGFRA, CCR9, CAPN3, IL17RA, RARB, NPY1R, ARNT, OR13C4, NGFR, PTGDR,
CASS4, TMIGD2, PAK2, STK24, GPR3, SELE, OR4K14, RAMP2, SCARB1, OR8B3, GPR31, GPR135, GNGT1, TGFBR2, NR1D1, ITPR1, MAPK11, MLNR, P2RY4, GNA14, SSTR4, HTR7, OR13D1, SMAD3, PGLYRP3,
HMOX1, MPL, ADGRB2, GLP1R, IL9R, BCAM, EFEMP1, CD47, OR13C3, PKP1, PASK, OR1F1, ADGRE1, STK4, TRIM55, PLXNA3, INPP5K, CHRM4, OR2T12, ADGRV1, ABCA7, TSPO, OR6C75, CHRM1, OR52N4,
NPY2R, NCOA1, TNK1, MIB2, GNG4, TMED4, NR5A1, MAPK12, NSMAF, GLP2R, OR7E24, AKAP13, ADRA1B, NPR2, S100A9, F2RL2, OR52I2, OR52A5, OR10G7, OR4F21, OR1L8, MIER1, CREBBP, NLRP6, STMN1,
ALK, LPAR3, NEK6, GAB1, OR6N2, HYCC1, BCAR1, OR6C3, CTSH, PTPRN2, GABBR2, CD4, PLRG1, OR52D1, P2RY6, IFNAR1, GPR146, OR10A5, CCKBR, ECM1, NFKBIB, HCRTR1, MC1R, OXSR1, RXFP2,
MAP4K1, CCR10, CHRNB2, GPR179, ECT2, TSPAN12, IL11RA, KLRC1, CXCR3, CSF1R, PTPRG, ZP2, HTR2B, CNR1, NR2C2, P2RY12, NPBWR1, NPAS3, OR51T1, LTK, LIFR, OR52B2, OR2T27, OR10P1, OR5AR1,
GPR143, DRD3, NPR1, TNIK, PAK4, OR52R1, CLTCL1, PLCB4, TACR1, FZD2, QRFPR, ASZ1, CCR4, TRAF2, OR10AD1, OR2F2, RXRB, UNC5C, HLA-DRA, CHRNB4, OXTR, SMAD1, OR5T2, PTPRC, OR10G8,
GPR26, HLA-DQB1, IL23R, TACR2, OR11H2, GABRE, NR4A3, OR10R2, MCHR1, TLR5, GPRC5D, FCGR1A, OR51B2, GABRA6, OR10Z1, GPR176, ZP4, PPARD, AGTRAP, PTCHD1, SLK, SMAD9, OR5D14, OR1K1, TLR3,
PAQR7, EDA2R, OR5C1, MOS, GABRA1, CLEC1B, TGFB2, CALCR, STAT4, NR1H3, BMPR1B, OR8J1, PTK2B, OR2Z1, GPR84, OR2A4, ESR2, LYN, CXCR5, SIM1, MRGPRG, FKBP1A, GRID2, GPR4, GABRR3,
TNFRSF10C, AVPR2, GPR33, IL1RAPL2, HLA-DOA, ADGRA3, MRGPRD, PTCH2, RGMA, OR11H1, OR8D1, PRMT2, RGS12, FGFRL1, OR10G4, ADGRL3, OR5A2, HLA-DPA1, TRPV1, OR8G5, TAS2R14, FPR1, OR4K17, BRD8, TNFRSF19,
UNC13B, OR5K3, OR13G1, PTPRO, PGLYRP2, OR10T2, PTGIR, OR2T1, GPR171, P2RX2, OR52E6, OR5M1, TAOK1, HLA-DQB2, ITGA2, ELP1, OR9Q2, TBXA2R, OR52B6, PPP1R12A, CHRNA5, EPHA3, P2RX6, LTBP1, AIP,
AR, OR4K13, EPHA7, IL17RD, ADGRF1, XPR1, LPAR2, F2, GHSR, NPC1, TAS2R13, INTS6, HTR3E, SFRP1, CDKN1B, LTBP4, JUP, IL13RA2, MUSK, NCOA2, GPR15, HCAR3, DOK4, GRIA2, PLXNA4,
GPR85, MRGPRX2, PDGFRL, OR10W1, OR52K1, TLR6, OR2M5, OR11H6, TPRA1, OR2M2, MAP2K1, EGFR, SORL1, LEF1, OR4C6, CCR2, OR8K3, GPRC5A, IL21R, CC2D1A, PTK2, OR51S1, OR4D9, GRIA4, RAMP1,
OR5H6, SH2B2, CASR, MAP3K1, GULP1, OR8B8, LANCL1, OR1A1, TAS2R50, PLK2, KIR2DL4, SSTR3, KCNH2, TAS2R8, FZD7, OR5K2, PTPRK, CD72, OR5V1, PTCH1, OR52L1, OR5W2, RGS6, GPR158, SIGMAR1,
OR2AT4, OR2B3, OR2T34, CNOT7, OR5AK2, AVPR1B, CD247, GPER1, EVI2A, ADGRF3, LTB4R, OR2D3, GPR65, ACVR1, PRLHR, CHRNA6, ACVRL1, KCNH1, MAP3K12, OR6F1, BRS3, OR11A1, KIT, OR11L1, SLC35B2,
IL10RB, STAT3, NCR2, PTGER2, OR1J4, OR5B12, OR51G1, FSHR, SUFU, ACKR1, MAP4K2, IL33R, SIM2, HTR4, ERBB4, MAP2K6, FCER1G, OR5F1, IL18R1, PDE8A, VLDLR, NECTIN1, OR51E1, CCR8, TNFRSF1A,
GRIN2A, SMAD5, GNGT2, EPHA4, TGFBR3, MRGPRX3, OR8K1, GNG5, SMAD6, ERBB2, VIPR2, ACVR1B, OPN4, GPR141, IL1RAP, TRIM38, BMX, OR3A3, DISP1, IFNAR2, KCNH3, ADGRF5, PGR, GPR161, ATP2C1,
CHRNA4, ADGRG7, CCR1, RGS11, EPHA10, KLRF1, OR11H4, ANTXR1, PRLR, OR5M8, GPR63, OR10A3, GNA11, OR6P1, OR10G9, LGR5, TMEM9B, TAS1R2, TAS2R40, ADGRA2, OR2G6, S1PR3, HLA-DQA2, GALR1, OR7A17,
OR2Y1, IL6R, OR2M3, OR8U9, MAP3K5, OR2T4, MAP4K4, INSRR, NPAS2, TAS2R38, OR2L8, CD79A, OR4S1, CD160, OR2T10, SSTR2, ADGRL2, DNER, OR51B5, GPR20, MAPK10, OR52E2, PLAUR, HRH4, ABCC9,
NTSR2, OR1L4, PDCL, OR5B2, TLR1, OR2AK2, OR10H4, LEPR, OR7A5, MAP3K3, OR52E4, RXFP3, OR5P2, FZD4, RARG, IL12RB1, GPR183, PDE8B, PLXNA2, MAP3K10, OR7D2, OR10S1, OR4X2, CCR6, OR1Q1,
OR4C16, PAK3, TAS2R5, TRPV4, GNAS, OR1L1, TAS2R19, CCKAR, OR2C3, AXIN1, KCNH6, PPARA, PTPRM, TRAIP, ADGRE3, GPBAR1, GNG13, IGF2R, GP6, LRP6, OR5I1, AMHR2, OR4F5, EFNB3, PAK1,
DCC, OR2L13, GNAO1, LGALS9, GPR132, FZD5, OR5B3, PTPRB, LRP8, GNAT2, RIPK2, OR6Y1, OR5H14, GRIA1, PGRMC2, ESR1, PER2, OR4M2, OR4A47, HRH2, FZD8, NCR1, SFRP2, P2RY10, OR56B1,
OR5A1, HTR1F, CXCR2, STAT2, OR5H1, OR7G1, NDFIP1, OR2T29, MAPKAPK2, CELSR1, ACKR4, TRHR, OR1I1, HTR3C, FLT1, RXFP1, PTPN6, MC2R, SLC44A2, NISCH, MARCO, ACKR3, CMKLR2, P2RX4, THBD,
MAPK8, MAP3K19, DOK5, OR12D3, NPAS4, PSD, IL2RB, HIF3A, GNAQ, PLCG2, OR1C1, OR1S1, GPR18, OR4D6, OR2S2, TSPAN6, RGS7, GPR34, HCAR2, FCGR2C, CD8A, EDNRB, OR4N2, IKBKE, HTR1E,
CD3D, OR52N5, OR6C70, ITGAL, IL13RA1, CCR5, RIPK3, NR0B2, KLRC3, TAAR9, GPRC5B, THRB, ADGRG4, KISS1R, MAPKAPK5, TNFRSF14, LILRB5, CD69, FLNA, COPS2, AHRR, OR7G2, OR6B3, GNB2, AHR,
RAPGEF2, KLRB1, EFEMP2, PLCB1, CHRNE, PAK6, TBL3, BMPR2, SORCS1, ROR2, OR8I2, LSP1, ADRA2C, OR52N1, OR4C13, TAS2R43, RAMP3, S1PR4, VOPP1, KIR2DS1, PLCD4, OR6T1, ADRB1, TICAM1, CNTLN,
OR6C68, OR9G1, OR3A1, OR6X1, OR8A1, OR5AP2, OR4C12, ACVR1C, SEMA4D, OR2B11, MRGPRE, OR4D1, MAPKAPK3, IRAK1, MRGPRF, WLS, IGF1R, TAS2R1, OR5AC2, OR2AG1, P2RX1, OR2W3, OR2T3, AGER, NR4A2,
TAS1R3, OR13C9, TAOK2, GPR25, OR10J1, OR4D10, MAP3K9, NPY5R, RORC, OR8S1, FCGRT, OR51V1, F3, PDCD1, FPR3, PLXND1, IL5RA, TAAR5, CHRNA2, HTR3D, TNFRSF11A, OR4D11, ACVR2B, GPR55, TYROBP,
HLA-DOB, PLXNB3, OR1S2, MAP3K4, ABCC8, GNG10, ADGRG3, PAX8, OR7C1, EPOR, ADGRA1, YARS1, IL4R, CXCR4, TRIM5, FGFR2, OR6C4, OR6Q1, NR2E3, PPP4C, OR5K4, IL1R2, ANXA9, CHRM3, ADGRG2,
PTGER1, GHRHR, PASD1, MERTK, DCLK1, IL3RA, TAS2R41, MS4A2, OR51A7, OR5T3, PTPRE, ADGRG5, OR2T11, TNFRSF1B, TACR3, GOLT1B, AGTR2, FGFR1, TNFRSF10D, HTR2A, FLRT2, OR52J3, OR51A2, GRIK1, OR56A5,
RORA, ADRB3, GABRB1, PLXNB2, KCNH7, OR1J1, STAT5B, GABRA2, ADGRG1, CD24, GNB3, AVPR1A, CRHR1, OPRM1, GPR152, PTPRZ1, GPR37, ADGRB3, GRM2, OR10AG1, GPR119, OR1M1, CD300C, GRM7, PLEKHG5,
OR10J5, ITGA11, IL20RB, PGLYRP4, OR5D13, CD80, GFRA2, IL2RG, P2RX5, OR4C15, SYK, COLEC12, TAAR1, GPR22, SMAD2, DISP3, MAPK15, LRP5L, TRIM27, BMPR1A, GNA12, OR51I1, PPFIA1, DOK2, CRCP,
GPR174, IL17RC, IL7R, SMAD7, MAP3K8, GRIN2D, OR2J2, OR10K1, OR3A2, OR2V2, MRGPRX1, FZD1, OR56A4, SP110, LY96, CHRNA3, OR1D2, OR52K2, ITGB3BP, GABRR2, TLR2, PLCXD3, OR2T35, CD74, OR9Q1,
GNAT3, NMBR, TAS2R7, EBP, ADGRB1, SORCS2, EPHA2, OR8U3, GRM8, SH2B3, PLXNA1, GABRG3, GPR139, OR2V1, VN1R2, OR51D1, RGR, OR11H12, IL36R, TAS2R60, ADRA1D, PGAM5, GPR68, ESRRB, OR5M11,
RET, NPR3, GABRQ, MRGPRX4, OR14A16, IL15RA, GPR83, KDR, EPHB4, F2R, HTR5A, TGFBR1, NLK, OR2H1, FFAR2, OR52B4, IRS4, PTCHD3, ADRA2B, IL17RB, TULP1, HTR3A, LGALS1, TLR4, OR5M10,
MAP3K14, ROBO2, DRD1, OR10H1, CLEC2D, GPR156, C5AR1, F2RL3, IL12B, MAP3K11, TAS1R1, OR4K1, GCGR, ITPR2, OR5H2, NR6A1, HCAR1, RARA, GNB1, GABRG2, TAS2R3, ESRRG, NEK4, OPRK1, GNG11,
MAPK1, OR9A4, OR8H2, OR6B2, EDNRA, OR5H15, GPR35, OR2M4, GIPR, SCARF1, OR4D2, TIAM1, MRC1, OR4P4, CHRNB1, FCN1, ACKR5, FZD6, TAS2R16, NTRK1, OR52M1, PTPRU, LHCGR, NR3C1, DDR1,
NPSR1, PLXNB1, RHO, CSPG4, ADGRD1, BAG4, GPR142, MINK1, S1PR1, TRADD, CR2, DRD5, TRIM13, OR6S1, OR4X1, HJV, OR2B2, GALR3, OR4A16, TM2D1, OR6C65, OR52H1, GABBR1, CLEC7A, RYK,
CLDN3, LILRA1, OGFR, OR1B1, GPR78, PTGDR2, MAPK6, OR2L2, PTGER3, NR1H4, ACKR2, OR11G2, CD40, GNB4, SIGLEC8, PLCD1, OR1A2, NECTIN2, OR51I2, GPR50, OR4F6, OR4A5, VN1R4, PRKCE, GNA15,
GPR101, VIPR1, SORT1, ITGB2, TSHR, OR4A15, FST, PTPRA, STK39, IGSF1, GRPR, NPAS1, OR51Q1, CD19, OR51M1, NPY, CALCRL, IGSF6, OR5D18, TAAR8, ERBB3, NR0B1, GNA13, OXGR1, OR4C11,
NPTN, GPR75, ARNT2, GABRD, OR1G1, NTRK2, OR1N1, STAT1, MST1R, APLNR, EFNA4, MET, BDKRB1, ECSIT, OR5L2, IL17RE, OR14I1, IL22RA2, ADRA2A, ILK, GABRA5, SORCS3, LITAF, OPN1SW, OR13C2,
PTCHD4, OR2H2, OR4B1, LPAR4, ADORA1, MAS1, OR10A4, RAF1, NFAM1, GPR153, CBLB, GALR2, OR10H2, MAPK9, TAS2R4, ABCA1, CLEC4A, TAAR2, MTNR1A, IL22RA1, TRIM54, CRKL, GPR12, OR10H5, PGLYRP1,
SFRP4, C5AR2, AGTR1, MAP3K15, OR7A10, PPARG, ADORA2A, RGMB, CCRL2, GABRA4, NR1D2, NR3C2, NGF, VN1R1, OR1N2, OR14J1, OR51B4, OR4F4, GABRP, GPR17, IL2RA, PPP5C, CHRM2, GRM5, HLA-DRB3,
GRIK5, TNFRSF25, FAS, GNG8, TAS2R20, TNFRSF10A, GRIK4, OPRL1, MAVS, ADGRF2P, OR6N1, OR13C5, PIGR, P2RY13, GPR162, IL20RA, HTR6, NRP2, GABRA3, NMUR2, FGFR3, TAS2R30, CXCR1, OR10J3, HPGD,
GP1BB, CRIM1, CRY2, OR1J2, OR8J3, DDR2, EPHA1, GPRC5C, CD3E, OR51G2, KCNH5, GPR61, PLCH2, CSF2RA, HTR1B, RASGRP3, MAP3K20, GJA1, GNAZ, LRP5, PLEKHB1, RHOC, GPR82, PTGER4, PLCZ1,
ADGRE2, GPR88, OR51F2, STK3, PER1, GFRA1, PKD1L3, EPHA5, OR2AP1, SLC22A17, OR5J2, C3AR1, GHR, OR51E2, OPN5, CHKA, SH2B1, NR2F1, NPBWR2, EBI3, KL, PTGFR, EPHA8, IFNGR1, OR7D4,
EPHB6, MC5R, GRID1, OR6K3, OR5AS1, KIR3DL1, ACVR2A, S1PR2, VAPA, OR2C1, CSF2RB, PER3, ARAF, OPN3, CCR7, CD300A, FCGR1BP, MAP3K6, DMBT1, PLCXD2, OR14C36, GNB5, GNAT1, ADGRF4, IL27RA,
OR9A2, MAGI2, PKD2L1, MAPK13, HTR1D, DOK1, OR9I1, PTH1R, CLEC1A, SHISA5, CTNNB1, OR52I1, OR1D5, OR5B17, HTR1A, OR5P3, PLCB2, RGS9, IL6ST, NRP1, TNFRSF4, OR5M9, P2RX7, SBK2, GPR149,
OR4K5, OR12D2, PTPRD, LGR4, ADGRD2, IL10RA, GPR45, CHRNA1, GPR52, OR51A4, FZD9, OR10V1, EPHA6, RXRG, GNG3, OR10A2, DRD2, FFAR1, OR52N2, TAS2R39, AVP, TAS2R31, NR1I3, FCER1A, PLCL1,
CRY1, FLRT1, CYSLTR2, OR2A5, CD5, CX3CR1, OR6A2, S1PR5, NPC1L1, P2RX3, TAOK3, NR4A1, GPR148, OR4D5, PLCD3, SLAMF1, OR13A1, STRADA, OR2D2, GRM3, CD44, KCNH4, OR4F15, OR8H3, SSTR5,
P2RY8, CYSLTR1, GNG7, ZNF219, OR6C1, CANT1, MAP3K7, DKK1, ADGRL1, NPFFR2, STAT6, STRADB, OR2G2, OR10A7, ELOVL4, TLR10, TOLLIP, OR13C8, OR52E8, OR2B6, GPR37L1, PTPRR, FZD10, BMAL1, OR8H1,
GP1BA, NCOA3, OXER1, PTH2R, OR8G1, OR2K2, GABRG1, CBLC, EFNA3, ADGRL4, GRIN2B, OR4K2, MAP3K13, ERG, LPAR1, EEF1D, DRD4, ESRRA, OR2J3, OR6C74, NR5A2, GNAI1, OR2L5, FPR2, SFRP5,
GPR27, OR8D2, HRH1, MAP3K2, OR13J1, GRM6, GNAL, MTNR1B, OR13H1, OR10Q1, VN1R5, IL12RB2, DKKL1, GPR39, GPR21, GPR6, PROKR2, CELSR2, GNRHR, SCTR, OR56A1, ADGRE5, OR56A3, MALT1, GPR173,
CLOCK, GRIN2C, P2RY14, NOTCH2, P2RY1, OR2A2, LTB4R2, TAS2R10, TNFRSF18, IKBKG, BDKRB2, NR2E1, OR2T33, TAS2R46, OR6V1, MAPK4, NR2C1, OR2AE1, EPHB3, MC4R, OR6K6, OR2W1, OR56B4, OR2L3, OR1E1,
GPR151, TLR9, FZD3, KIR3DS1, F2RL1, GRIN3B, CD79B, ROS1, RXRA, OR2A12, CD86, OR1L6, OSMR, MAS1L, HIF1A, CHRM5, FLT3, TAPT1, OR5AN1, BMAL2, IRS2, OR5T1, GRIN1, GPR157, KLRC2,
TRAF3, LOC102725035, GPR150, EPHB1, FFAR3, FGFR4, LPAR5, HCRTR2, SMO, MAPK7, TAS2R9, ICAM1, OR13F1, GNG2, OR2A14, OR5D16, OR8D4, OR4C46, CCR3, NR1I2, OR2T5, OR7G3, GPR62, OR2T8, IL31RA,
RRH, M6PR, OR7C2, IRS1, OR6C6, PLCB3, ADRB2, OR2AG2, CHRNG, CXCR6, CD28, HNF4G, GABRR1, FFAR4
